Organism: Arabidopsis thaliana
Source: Gene Ontology annotations
Aspect: cellular component
Evidence codes: IBA biological aspect of ancestor; IDA direct assay; IEA electronic annotation

Genes annotated directly (2):
- HOS15 (WD-40 repeat family protein): part of, IBA
- ATSDI1 (Tetratricopeptide repeat (TPR)-like superfamily protein): part of, IDA PMID:27730214; IBA

Genes annotated directly: part of, IEA (5):
- ALY1 (protein ALWAYS EARLY 1)
- ALY2 (ALWAYS EARLY 2)
- ALY3 (DNA binding protein)
- AT1G04930 (hydroxyproline-rich glycoprotein family protein)
- AT2G32840 (proline-rich family protein)

Further genes annotated to more specific terms (13):
- MSI1 (Transducin/WD40 repeat-like superfamily protein)
- E2F1
- AHBP-1B
- TGA6 (TGACG motif-binding factor 6)
- PC-MYB1 (Homeodomain-like protein)
- OBF5 (OCS-element binding factor 5)
- MYB3R-3 (myb domain protein 3r-3)
- RBR1 (retinoblastoma-related 1)
- AT2G45250 (integral membrane hemolysin-III-like protein)
- AT2G40630 (Uncharacterized conserved protein (UCP030365))
- ATE2F2
- DPA
- DPB

GO term: transcription repressor complex
A protein complex that possesses activity that prevents or downregulates transcription.
Identifier: GO:0017053
Synonyms: transcription factor inhibitor complex; transcriptional repressor complex
Parent terms: is a transcription regulator complex
Child terms with annotated genes: RNA polymerase II transcription repressor complex (18)
